GO term: glycine catabolic process
Species: Xenopus laevis
Database: Gene Ontology annotations
Description: The chemical reactions and pathways resulting in the breakdown of glycine.
Identifier: GO:0006546
Synonyms: glycine breakdown; glycine catabolism; glycine degradation
Parent terms: is a glycine metabolic process; is a amino acid catabolic process; is a proteinogenic amino acid catabolic process
Child terms with annotated genes: glycine decarboxylation via glycine cleavage system (1)
Aspect: biological process
Evidence codes: IEA electronic annotation

Genes annotated directly (2):
- amt.L (aminomethyltransferase L homeolog): acts upstream of or within, IEA
- gldc.S (glycine decarboxylase S homeolog): acts upstream of or within, IEA

Further genes annotated to more specific terms (1):
gcsh.L
